Drug targets in DrugBank (Homo sapiens), drug, status and target genes

Ibuprofen (approved): PTGS2, PTGS1, CFTR, CXCL8, GP1BA, FABP2, THBD, PPARG, PPARA, CXCR2, BCL2, CXCR1, S100A7
Imrecoxib (status not stated): PTGS2, PTGS1
Ketoprofen (approved): PTGS2, PTGS1, CXCR1
Ketorolac (approved): PTGS2, PTGS1
Lornoxicam (approved): PTGS2, PTGS1
Loxoprofen (approved): PTGS2, PTGS1
Lumiracoxib (approved): PTGS2, PTGS1
Magnesium salicylate (experimental): PTGS2, PTGS1
Mefenamic acid (approved): PTGS2, PTGS1
Meloxicam (approved): PTGS2, PTGS1
Menthyl salicylate (approved): PTGS2, PTGS1
NCX 701 (status not stated): PTGS2, PTGS1
NS-398 (experimental): PTGS2
Nabumetone (approved): PTGS2, PTGS1
Naproxcinod (status not stated): PTGS2, PTGS1
Nepafenac (approved): PTGS2, PTGS1
Nitroaspirin (status not stated): PTGS2, PTGS1
Oxametacin (experimental): PTGS2, PTGS1
Oxaprozin (approved): PTGS2, PTGS1
Pelubiprofen (status not stated): PTGS2, PTGS1
Phenyl salicylate (approved): PTGS2, PTGS1
Phenylbutazone (approved): PTGS2, PTGS1, PTGIS
Piroxicam (approved): PTGS2, PTGS1
Prostaglandin G2 (experimental): PTGS2
Salsalate (approved): PTGS2, PTGS1
Suprofen (approved, withdrawn): PTGS2, PTGS1
Tenoxicam (approved): PTGS2, PTGS1
Tiaprofenic acid (approved): PTGS2, PTGS1
Tolfenamic acid (approved): PTGS2, PTGS1
Tolmetin (approved): PTGS2, PTGS1
Trolamine salicylate (approved): PTGS2, PTGS1
alpha-Linolenic acid (approved, nutraceutical): PTGS2, ELOVL5, ELOVL2, NR1H4, TRPV1, SLC8A1, FADS2, RXRA, PPARG, FFAR1, PPARA, FADS1, PPARD
ABX-PTH (status not stated): PTH
Teriparatide (approved): PTH, PTH1R
Abaloparatide (approved): PTH1R
PCO-371 (status not stated): PTH1R
Palopegteriparatide (approved): PTH1R
Parathyroid hormone (approved): PTH2R, PTH1R
2-({5-CHLORO-2-[(2-METHOXY-4-MORPHOLIN-4-YLPHENYL)AMINO]PYRIMIDIN-4-YL}AMINO)-N-METHYLBENZAMIDE (experimental): PTK2
7-PYRIDIN-2-YL-N-(3,4,5-TRIMETHOXYPHENYL)-7H-PYRROLO[2,3-D]PYRIMIDIN-2-AMINE (experimental): PTK2
